syphilis
Rattus norvegicus, Rat Genome Database disease ontology annotations

A primary bacterial infectious disease that is a sexually transmitted systemic disease, has material basis in Treponema pallidum subsp pallidum, which is transmitted by sexual contact, transmitted by blood product transfusion, transmitted by congenital method from mother to fetus or transmitted by contact with infectious lesions. If left untreated, produces chancres, rashes, and systemic lesions in a clinical course with three stages continued over many years.

Identifier: DOID:4166
Synonyms: chancre; chancres; great pox; syphilitic chancre
Parent terms: is a primary bacterial infectious disease; is a Treponemal Infections; is a Bacterial Sexually Transmitted Diseases
Child terms with annotated genes: Neurosyphilis (2)
Evidence codes: ISO sequence orthology

Genes annotated directly (4):
- Ccr5 (C-C motif chemokine receptor 5): ISO PMID:18008231
- Foxp3 (forkhead box P3): treatment, ISO PMID:27284313
- Nefl (neurofilament light chain): ISO PMID:32117023
- Trem2 (triggering receptor expressed on myeloid cells 2): ISO PMID:32117023
